Organism: Mus musculus
Source: Gene Ontology annotations
Aspect: cellular component
Evidence codes: IBA biological aspect of ancestor; IDA direct assay; IEA electronic annotation; ISO sequence orthology; ISS sequence or structural similarity

Genes annotated directly (8):
- Rad21: part of, IDA PMID:10375619; IDA (part of ovary) PMID:22419665; IEA; ISO
- Rad21l (RAD21-like (S. pombe)): part of, IEA
- Rec8 (REC8 meiotic recombination protein): part of, IEA
- Smc1a (structural maintenance of chromosomes 1A): part of, IDA PMID:10375619; IEA; ISO
- Smc1b (structural maintenance of chromosomes 1B): part of, IEA
- Smc3 (structural maintenance of chromosomes 3): part of, IDA PMID:10375619; IEA; ISO
- Stag1: part of, IBA; IEA; ISO
- Stag2: part of, ISS; IBA; ISO

Further genes annotated to more specific terms (4):
Sgo1, Sgo2a, Sgo2b, Stag3

GO term: cohesin complex
A protein complex that is required for sister chromatid cohesion in eukaryotes. The cohesin complex forms a molecular ring complex, and is composed of structural maintenance of chromosomes (SMC) and kleisin proteins. For example, in yeast, the complex is composed of the SMC proteins Smc1p and Smc3p, and the kleisin protein Scc1p. In vertebrates, the complex is composed of the SMC1 (SMC1A or SMC1B) and SMC3 heterodimer attached via their hinge domains to a kleisin (RAD21, REC8 or RAD21L) which links them, and one STAG protein (STAG1, STAG2 or STAG3).
Identifier: GO:0008278
Synonyms: SMC/kleisin ring complex
Parent terms: is a protein-containing complex; part of chromosome
Child terms with annotated genes: mitotic cohesin complex (7); meiotic cohesin complex (7)
